Relations of Homo sapiens TM4SF19 in curated interaction databases, through Pathway Commons

TM4SF19 interacts with ABHD16A (IntAct/BioGRID) [PMID 32296183]; ATP6V0B (IntAct/BioGRID) [PMID 32296183]; BNIP1 (IntAct/BioGRID) [PMID 32296183]; C14orf180 (IntAct/BioGRID) [PMID 32296183]; C4orf3 (IntAct/BioGRID) [PMID 32296183]; CCDC167 (IntAct/BioGRID) [PMID 32296183]; CD79A (IntAct/BioGRID) [PMID 32296183]; CRK (IntAct/BioGRID) [PMID 25814554]; CTXN3 (IntAct/BioGRID) [PMID 32296183]; CYBC1 (IntAct/BioGRID) [PMID 32296183]; CYP4F2 (IntAct/BioGRID) [PMID 32296183]; DAPP1 (IntAct/BioGRID) [PMID 25814554]; ERG28 (IntAct/BioGRID) [PMID 32296183]; GET1 (IntAct/BioGRID) [PMID 32296183]; GIMAP1 (IntAct/BioGRID) [PMID 32296183]; GIMAP5 (IntAct/BioGRID) [PMID 32296183]; GOSR2 (IntAct/BioGRID) [PMID 32296183]; GPR152 (IntAct/BioGRID) [PMID 32296183]; HMOX1 (IntAct/BioGRID) [PMID 32296183]; HTT (IntAct) [PMID 23275563]; NDUFA3 (IntAct/BioGRID) [PMID 32296183]; PLP2 (IntAct/BioGRID) [PMID 32296183]; PMP22 (IntAct/BioGRID) [PMID 32296183]; RIN3 (IntAct/BioGRID) [PMID 25814554]; SEC22B (IntAct/BioGRID) [PMID 32296183].
TM4SF19 interacts with SERP2 (IntAct/BioGRID) [PMID 32296183]; SMIM1 (IntAct/BioGRID) [PMID 32296183]; STAT3 (IntAct/BioGRID) [PMID 25814554]; STX7 (IntAct/BioGRID) [PMID 32296183]; SYS1 (IntAct/BioGRID) [PMID 32296183]; TMEM167B (IntAct/BioGRID) [PMID 32296183]; TMEM179B (IntAct/BioGRID) [PMID 32296183]; TMEM237 (IntAct/BioGRID) [PMID 32296183]; TMEM42 (IntAct/BioGRID) [PMID 32296183]; TNS2 (IntAct/BioGRID) [PMID 25814554]; TSNARE1 (IntAct/BioGRID) [PMID 32296183]; UBE2J1 (IntAct/BioGRID) [PMID 32296183]; VAMP3 (IntAct/BioGRID) [PMID 32296183]; VAMP4 (IntAct/BioGRID) [PMID 32296183]; ZFPL1 (IntAct/BioGRID) [PMID 32296183].